herpes simplex virus keratitis
Homo sapiens, Alliance of Genome Resources disease annotations

A keratitis that has material basis in herpes simplex type infection.

Identifier: DOID:0080158
Synonyms: herpes simplex keratitides; Herpes Simplex Keratitis; Keratitis, Herpetic; ocular herpes simplex
Parent terms: is a keratitis; is a herpes simplex; is a Viral Eye Infections
Evidence codes: IDA direct assay; IEP expression pattern

Associated genes (3):
- APOE (apolipoprotein E): implicated, IDA PMID:18515564
- IL1RN (interleukin 1 receptor antagonist): implicated, IDA PMID:15258192
- TLR4 (toll like receptor 4): marker, IEP PMID:17667620
